# PMC3369932-pgen.1002751.s017.pdf-0-BMPR2 BMPR2

Organism: Homo sapiens
Source: Enrichr library Rummagene kinases
Set type: gene sets mined from supplementary tables of open-access papers
Resource: https://rummagene.com/

Genes (13):
- DCBLD2 (discoidin, CUB and LCCL domain containing 2)
- ARHGAP35 (Rho GTPase activating protein 35)
- MPDZ (multiple PDZ domain crumbs cell polarity complex component)
- LIMA1 (LIM domain and actin binding 1)
- BICD2 (BICD cargo adaptor 2)
- TNKS2 (tankyrase 2)
- SKI (SKI proto-oncogene)
- MAPK1 (mitogen-activated protein kinase 1)
- HYCC2 (hyccin PI4KA lipid kinase complex subunit 2)
- EPHA4 (EPH receptor A4)
- ITCH (itchy E3 ubiquitin protein ligase)
- MXD1 (MAX dimerization protein 1)
- FURIN (furin, paired basic amino acid cleaving enzyme)

Study: PMC3369932
